Organism: Mus musculus
Source: Gene Ontology annotations
Aspect: molecular function
Evidence codes: IBA biological aspect of ancestor; IEA electronic annotation; IMP mutant phenotype; ISO sequence orthology; ISS sequence or structural similarity

Genes annotated directly (10):
- Apex1 (apurinic/apyrimidinic endonuclease 1): enables, IEA; ISO
- Hmbox1 (homeobox containing 1): enables, IEA; ISO
- Pura (purine rich element binding protein A): enables, IEA; ISO
- Purb (purine rich element binding protein B): enables, ISS
- Rad50 (RAD50 double strand break repair protein): enables, IBA
- Terf1: enables, ISS; IBA; IEA; ISO
- Terf2: enables, IMP PMID:9326950; ISS; IBA; IEA; 1 more
- Xrcc5 (X-ray repair complementing 5): contributes to, IEA; ISO
- Xrcc6 (X-ray repair cross complementing 6): contributes to, ISO
- Zbtb48 (zinc finger and BTB domain containing 48): enables, ISS; IEA; ISO

GO term: double-stranded telomeric DNA binding
Binding to double-stranded telomere-associated DNA.
Identifier: GO:0003691
Parent terms: is a double-stranded DNA binding; is a telomeric repeat DNA binding
